Organism: Homo sapiens
Source: ChEA3 tissue library, colon
Content: genes co-expressed with the factor in samples of this tissue

Co-expressed genes (300):
SFSWAP ACIN1 AKAP8 FNBP4 KMT2B SRRT CDK11A TUBGCP6 SRSF4 CLASRP SAFB SNRNP70 KLHDC4 NPIPA1 ZNF276 NPIPB5 ARGLU1 SEC31B AKAP17A SRRM2 CCNL2 MZF1 REXO1 SIN3B DHX38
PNKP ZNF335 HNRNPH1 ATP13A1 GIGYF1 CROCC NPIPB3 CLK2 RP11-231C14.4 SUGP2 TSC2 PNN MUM1 LRP5L RHOT2 SMARCC2 EME2 BRD1 RBM19 PHRF1 RBM6 LENG8 SART1 TAF1C DNAH1
PILRB TMEM259 NXF1 RBM25 FAM193B KIFC2 EGFL8 LUC7L RBBP6 STAG3L5P FBRSL1 LZTR1 SF1 PCNT DMAP1 NSUN5P1 TTLL3 DDX5 BRD2 PRPF38B MAN2C1 MIB2 DDX51 ANAPC2 SRSF5
GON4L ITFG2 PKD1P6 TRA2A CNOT3 LUC7L2 CDK11B CREBBP PAN2 NISCH ENGASE STK11 EP400 FAM193A HIP1R GOLGA8A BRD4 PIDD1 SYMPK BRD9 BICRA CUL9 INTS11 DNHD1 HNRNPDL
TCF25 PI4KAP2 SLTM SRSF11 ZC3H18 DAZAP1 KAT8 AHSA2P DGCR8 HEXIM1 MAPK8IP3 ARID1A P4HTM PNISR WASH6P SRSF7 TNRC6A CHD3 FUS RP11-1212A22.4 SFPQ CLK1 PRR12 SGSM2 CEP95
CPSF1 ZMIZ2 RBM17 YLPM1 POLG MYO9B EML3 AP2A2 PPP6R2 TYK2 NUMA1 DIP2A HDAC10 D2HGDH ING5 SKIC2 CLK3 SETD1B MCM3AP CABIN1 AKAP8L YTHDC1 GABBR1 ANKS3 ANKRD11
PLEKHM1P1 YJU2B SNAPC4 HNRNPD SMARCA4 ATG4B GAK FAM229A RABL6 WDR90 CRTC1 DOT1L RBM10 FBF1 PLA2G6 UPF1 RSRC2 C1orf159 DXO CHMP4BP1 SETD1A ACAP3 CXXC1 SPEN STAG3
ZNF862 PRDM15 WNK2 DGKD IRF3 YJEFN3 PCF11 JMJD7-PLA2G4B WASH2P CSAD CENATAC SELENOO ZXDC PARP6 CNTROB ILF3 PLA2G4B LUC7L3 KRI1 RP11-514P8.6 DIDO1 SDHAP2 KDM2A CICP14 NPIPB11
HEXD AFG3L1P RFX1 TJAP1 MICAL3 KAT2A CCDC9 CLUHP3 MTERF4 TRIM11 NOTCH1 INO80E ANO8 DUS1L DIS3L2 ZFTRAF1 NASP NKTR ATAD3B WASH5P NSUN5P2 RBM33 DCAF8 HNRNPM USP21
NFATC2IP CTB-50L17.10 HECTD4 CDRT4 STRN4 PRR14 TNRC18 HNRNPH3 MAN2A2 CLK4 RNF207 AGAP6 SRSF6 ANKHD1 FAAP100 ZNF316 FBRS RP11-2C24.9 KANSL1 FLYWCH1 CH17-431G21.1 SRRM1 JUND ABR MAMDC4
TLE2 PACS2 STK36 XAB2 FLII GGA1 RBM5 NPIPB4 ZNF76 TBC1D3L SECISBP2 HSF4 ZDHHC7 UCP3 GOLGA8B CCDC88C PI4KAP1 TSC1 AARS2 GRIPAP1 STAG3L3 SCAF4 PPP1R12C TOP3B GRIN1
CAPN10 ARHGEF10L TBC1D17 PKD1 NUP214 SETD5 LRSAM1 PLK3 NEIL1 JUN SSU72 SRCAP KANSL3 CHD2 IL11RA GOLGA2P5 ZNF251 TRPM4 CCDC88B CDK10 CPT1B CBX4 MLLT6 SUPT6H MYLIP

Transcription factor: SAFB2 (scaffold attachment factor B2)
